Organism: Homo sapiens
Source: Probes & Drugs

Targets (4):
- CA1 (carbonic anhydrase 1): biochemical pActivity 5.39
- CA12 (carbonic anhydrase 12): biochemical pActivity 5.87
- CA2 (carbonic anhydrase 2): biochemical pActivity 6.25
- CA9 (carbonic anhydrase 9): biochemical pActivity 6.06

Compound: N-hydroxysulfamide
